Slc16a1
Mus musculus, miEAA, miRTarBase mature

microRNAs (8):
- mmu-miR-3073a-3p
- mmu-miR-30a-5p
- mmu-miR-30b-5p
- mmu-miR-30c-5p
- mmu-miR-30d-5p
- mmu-miR-30e-5p
- mmu-miR-384-5p
- mmu-miR-654-3p
